GO term: minor groove of adenine-thymine-rich DNA binding
Species: Rattus norvegicus
Database: Gene Ontology annotations
Description: Binding to a DNA structure formed by the minor groove of adenine-thymine-rich DNA regions. Examples of proteins having this function are AT-rich interaction domain (ARID)-containing proteins.
Identifier: GO:0003680
Synonyms: AT binding; AT DNA binding; AT-rich DNA binding
Parent terms: is a DNA secondary structure binding
Aspect: molecular function
Evidence codes: IBA biological aspect of ancestor; IDA direct assay; IEA electronic annotation; ISO sequence orthology; ISS sequence or structural similarity

Genes annotated directly (6):
- Hnrnpd (heterogeneous nuclear ribonucleoprotein D): enables, IDA PMID:18413351
- Hand2 (heart and neural crest derivatives expressed 2): enables, IEA; ISO
- Hmga2 (high mobility group AT-hook 2): enables, ISS; IBA; IEA; ISO
- Pou3f4 (POU class 3 homeobox 4): enables, IDA PMID:9372951
- Hmga1 (high mobility group AT-hook 1): enables, IBA; ISO
- Pax6 (paired box 6): enables, IDA PMID:12370174

Genes annotated directly: enables, ISO (4):
H1f0 Lin54 Mef2c Tcf20
